# factor VIII deficiency

Organism: Mus musculus
Source: Rat Genome Database disease ontology annotations
Evidence codes: IAGP association of genotype and phenotype; IMP mutant phenotype; ISO sequence orthology

A hemophilia that has material basis in Factor VIII deficiency, which results in the formation of fibrin deficient clots which makes coagulation much more prolonged.

Genes annotated directly (20):
- Tgfb1 (transforming growth factor, beta 1): treatment, ISO PMID:25930091
- F2 (coagulation factor II): treatment, ISO PMID:26635073
- F9 (coagulation factor IX): ISO from ClinVar PMID:10094553; ISO from CTD PMID:16051741
- H2-Aa (histocompatibility 2, class II antigen A, alpha): ISO PMID:9157572
- Tfpi (tissue factor pathway inhibitor): IMP PMID:22355108; ISO PMID:24263002 | treatment, ISO PMID:24687919
- Hc (hemolytic complement): ISO PMID:6912882
- Cfb (complement factor B): ISO PMID:6912882
- Il10 (interleukin 10): treatment, ISO PMID:20082647
- Fcgr3 (Fc receptor, IgG, low affinity III): susceptibility, ISO PMID:24916518
- Pwwp3b (PWWP domain containing 3B): ISO from ClinVar PMID:31690835
- Acvrl1 (activin A receptor, type II-like 1): ISO from ClinVar PMID:16470589
- Cd40lg (CD40 ligand): treatment, IMP PMID:11776297
- Vwf (Von Willebrand factor): treatment, IMP PMID:25955153
- F8 (coagulation factor VIII): IAGP from MouseDO; ISO from OMIM; ISO from ClinVar PMID:10404764; 5 more | treatment, ISO PMID:10468616; ISO PMID:31899798
- Ifng (interferon gamma): treatment, ISO PMID:25930091
- Mthfr (methylenetetrahydrofolate reductase): severity, ISO PMID:22411997
- Plat (plasminogen activator, tissue): treatment, ISO PMID:1419807
- Hmox1 (heme oxygenase 1): treatment, ISO PMID:23716558
- C3 (complement component 3): ISO PMID:6912882
- Cfp (complement factor properdin): ISO PMID:6912882

Shown not to apply (1):
- Mthfr : no association, ISO PMID:22411997

Further genes annotated to more specific terms (2):
Lman1 Mcfd2

Identifier: DOID:12134
Synonyms: classic hemophilia; classic hemophilia A; classic hemophilias; congenital factor 8 deficiency; congenital factor VIII deficiency; congenital factor VIII disorder
Parent terms: is a hemophilia; is a X-linked recessive disease; is a hemorrhagic disease; is a Inherited Blood Coagulation Disease; is a Coagulation Protein Disorders
Child terms with annotated genes: autosomal hemophilia A (3); Familial Multiple Coagulation Factor Deficiency I (2); Factor VIII Deficiency, Acquired (1); Factor V and Factor VIII, Combined Deficiency of, 2 (1)
